# HP_HYDROXYPROLINEMIA

Organism: Homo sapiens
Source: MSigDB 2026.2.Hs, Human Phenotype Ontology

Hydroxyprolinemia. The concentration of hydroxyproline in the blood circulation is above the upper limit of normal. []

Members (6):
- PRODH2 (proline dehydrogenase 2)
- SLC36A2 (solute carrier family 36 member 2)
- SLC6A18 (solute carrier family 6 member 18)
- SLC6A19 (solute carrier family 6 member 19)
- SLC6A20 (solute carrier family 6 member 20)
- TNFRSF11B (TNF receptor superfamily member 11b)

Exact source: HP:0003260
